# autosomal recessive spinocerebellar ataxia 21

Organism: Homo sapiens
Source: Alliance of Genome Resources disease annotations
Evidence codes: IAGP association of genotype and phenotype; IEA electronic annotation

An autosomal recessive cerebellar ataxia that has material basis in homozygous or compound heterozygous mutation in the SCYL1 gene on chromosome 11q13.

Associated genes (1):
- SCYL1 (SCY1 like pseudokinase 1): implicated via orthology, IEA based on yata (Dme) | implicated, IAGP

Identifier: DOID:0111155
Synonyms: acute infantile liver failure-cerebellar ataxia-peripheral sensory motor neuropathy syndrome; autosomal recessive spinocerebellar ataxia 21 with hepatopathy; CALFAN SYNDROME; SCAR21; SCYL1-RELATED CONDITION
Parent terms: is a autosomal recessive cerebellar ataxia
